# GOBP_EMBRYONIC_EPITHELIAL_TUBE_FORMATION

Organism: Homo sapiens
Source: MSigDB 2026.2.Hs, GO biological process

embryonic epithelial tube formation

Members (51):
- BBS4 (Bardet-Biedl syndrome 4)
- BCL10 (BCL10 immune signaling adaptor)
- BMP5 (bone morphogenetic protein 5)
- BMP7 (bone morphogenetic protein 7)
- CELSR1 (cadherin EGF LAG seven-pass G-type receptor 1)
- COBL (cordon-bleu WH2 repeat protein)
- DEAF1 (DEAF1 transcription factor)
- DLC1 (DLC1 Rho GTPase activating protein)
- DVL2 (dishevelled segment polarity protein 2)
- FOLR1 (folate receptor alpha)
- FUZ (fuzzy planar cell polarity protein)
- GATA3 (GATA binding protein 3)
- GDNF (glial cell derived neurotrophic factor)
- GREM1 (gremlin 1, DAN family BMP antagonist)
- GRHL2 (grainyhead like transcription factor 2)
- GRHL3 (grainyhead like transcription factor 3)
- HES5 (hes family bHLH transcription factor 5)
- IFT122 (intraflagellar transport 122)
- IRX1 (iroquois homeobox 1)
- IRX2 (iroquois homeobox 2)
- IRX3 (iroquois homeobox 3)
- KDM2B (lysine demethylase 2B)
- LMO4 (LIM domain only 4)
- LRP2 (LDL receptor related protein 2)
- MTHFD1 (methylenetetrahydrofolate dehydrogenase, cyclohydrolase and formyltetrahydrofolate synthetase 1)
- MTHFD1L (methylenetetrahydrofolate dehydrogenase (NADP+ dependent) 1 like)
- MTHFR (methylenetetrahydrofolate reductase)
- NOG (noggin)
- OSR1 (odd-skipped related transcription factor 1)
- PAX2 (paired box 2)
- PAX8 (paired box 8)
- PHACTR4 (phosphatase and actin regulator 4)
- PLXNB2 (plexin B2)
- PRICKLE1 (prickle planar cell polarity protein 1)
- PTCH1 (patched 1)
- RALA (RAS like proto-oncogene A)
- SCRIB (scribble planar cell polarity protein)
- SEMA4C (semaphorin 4C)
- SIX1 (SIX homeobox 1)
- SIX4 (SIX homeobox 4)
- SKI (SKI proto-oncogene)
- SLC39A12 (solute carrier family 39 member 12)
- SOX8 (SRY-box transcription factor 8)
- SOX9 (SRY-box transcription factor 9)
- STIL (STIL centriolar assembly protein)
- TGFB1 (transforming growth factor beta 1)
- TGFB2 (transforming growth factor beta 2)
- TRAF6 (TNF receptor associated factor 6)
- TSC2 (TSC complex subunit 2)
- VANGL2 (VANGL planar cell polarity protein 2)
- VASP (vasodilator stimulated phosphoprotein)

Exact source: GO:0001838
